Phenotype: Golgi vesicle transport
Species: Danio rerio
Database: ZFIN single-gene phenotypes, by affected structure or process
Description: The directed movement of substances into, out of or within the Golgi apparatus, mediated by vesicles.
Identifier: GO:0048193
Parent terms: is a vesicle-mediated transport
Child terms with annotated genes: endoplasmic reticulum to Golgi vesicle-mediated transport (1); post-Golgi vesicle-mediated transport (1)
Aspect: biological process

Genes whose perturbation gives this phenotype (1):
- vps51 (VPS51 subunit of GARP complex): (process quality) vps51<p9emcf/p9emcf> + MO1-vps51 ZDB-PUB-060412-3; (process quality) vps51<p9emcf/p9emcf> ZDB-PUB-060412-3

Further genes annotated to more specific terms (2):
rnf121 creb3l2
